Organism: Caenorhabditis elegans
Source: WormBase phenotype annotations

Genes whose perturbation gives this phenotype (10):
- daf-1 (Cell surface receptor daf-1): (allele) WBPaper00001923
- daf-14 (Smad-related protein daf-14): (allele) WB:WBVar00088567
- daf-5 (Ski protein homolog): (allele) WBPaper00005511
- daf-7 (Dauer larva development regulatory growth factor daf-7): (allele) WBPaper00005511
- daf-8 (Smad protein daf-8): (allele) WBPaper00001923
- exp-1 (Gamma-aminobutyric acid receptor exp-1): (allele) WBPaper00041877
- hlh-28 (BHLH domain-containing protein): (RNAi) WBPaper00029063
- hlh-29 (BHLH domain-containing protein): (RNAi) WBPaper00029063
- npr-1 (Neuropeptide receptor npr-1): (allele) WBPaper00003187; (allele) WBPaper00005511; (RNAi) WBPaper00003995
- pdk-1 (3-phosphoinositide-dependent protein kinase 1): (allele) WBPaper00003568

Phenotype: social feeding increased
Worms are found in clumps and/or crowded at the border of the bacterial lawn more frequently than control animals. This behavior is not due to mobility defects.
Identifier: WBPhenotype:0000660
Parent terms: is a feeding behavior variant; is a social behavior variant
